# detection of tumor cell

Organism: Rattus norvegicus
Source: Gene Ontology annotations
Aspect: biological process
Evidence codes: IBA biological aspect of ancestor; IEA electronic annotation; ISO sequence orthology

The series of events in which a stimulus from a tumor cell is received and converted into a molecular signal.

Genes annotated directly (1):
- Crtam (cytotoxic and regulatory T cell molecule): involved in, IBA; IEA; ISO

Identifier: GO:0002355
Parent terms: is a response to tumor cell; is a detection of biotic stimulus
